Organism: Canis lupus familiaris
Source: Gene Ontology annotations
Aspect: biological process
Evidence codes: IEA electronic annotation

Genes annotated directly (2):
- PEX11A (peroxisomal biogenesis factor 11 alpha): involved in, IEA
- PEX11G (peroxisomal biogenesis factor 11 gamma): involved in, IEA

GO term: regulation of peroxisome size
Any process that modulates the volume of a peroxisome, a small, membrane-bounded organelle that uses dioxygen (O2) to oxidize organic molecules.
Identifier: GO:0044375
Parent terms: is a regulation of cellular component size
